Organism: Homo sapiens
Source: miEAA, miRBase Seed family mature

microRNAs (1):
hsa-miR-3145-5p

microRNA set: ACUCCAA
